Organism: Homo sapiens
Source: Harmonizome dataset GO Biological Process Annotations 2015
Set type: biological process

Genes (775):
UGP2, MLYCD, EEF1E1, ACOT4, TH, UGDH, GCLC, ACSM2A, NOX4, GGH, PTGR2, ACSL4, GCH1, GOT1L1, SDHB, SLC2A3, PCK1, CTPS1, ATP7A, ACACB, SLC2A1, SLC23A2, ETFDH, CMPK1, PLA2G3,
DARS2, GGT5, SDHA, GOT1, FOLR1, ACADSB, ATF4, TARS2, IDNK, HACD1, CPS1, ACLY, PAH, GPX4, MDH2, PRKAG1, SIRT4, ABCD3, PDPR, HAO2, DBT, RNPEPL1, SLC6A8, DCT, PKLR,
BCO2, UGT2A3, TARS1, GAD2, NFS1, SPR, PDK4, SLC5A6, ACO2, EDN1, BCAT2, GFPT1, IDUA, PDHA1, ACOX2, NOS3, HIBCH, BTD, LGSN, CYP4F2, AIMP2, GSTZ1, SLC7A4, PRKAA1, THNSL1,
LYPLA1, NOS1, SLC10A1, ALKBH7, MSRA, ACSL6, GCDH, ACOT12, ATG7, SLC7A7, EHHADH, UGT1A1, CYB5A, MCAT, BGN, BPGM, ASPG, SLC7A5, SLC7A8, DTD2, PGD, PTS, ACACA, SLC1A3, GART,
PTGDS, STAT5B, UROC1, HTT, ACOD1, ARG2, SLCO1A2, PPARG, MGST2, PTGS2, DTD1, DARS1, GSTO2, HGD, AGXT2, SLC23A1, DPYS, SNCA, ALDH1A3, ENO1, GPT2, PDPN, FADS2, TPH2, IDO1,
CYP1A1, AASDH, LIPE, ACY1, PYCR3, HPGD, AKR1A1, SUCLG1, THEM5, ACOT7, TYMS, NCF1, THEM4, IVD, GADL1, SLC25A17, DHRS9, PRKAR2B, SLC25A10, DAO, CYP2S1, ACSM4, MMUT, FARSA, GAMT,
FADS6, SULT2A1, P4HA2, GAPDH, PTGES, SSTR4, PPARA, ADI1, GCAT, UST, DPEP1, FOLH1, ACAD11, ADIPOR1, PFKFB1, ACADL, CTNS, ACOX1, PFKFB2, FARS2, ALDH1L1, BHMT, PARS2, SPHK1, ASL,
PFAS, ST6GAL1, PYCR2, ALOX5, ALDOB, GGTLC1, MTAP, TLR2, NAGK, GGT7, ACOT11, SLC7A2, CAD, MCCC1, ACMSD, GBA2, NCAN, UGT2B11, ACSBG1, PGK2, CYP4F12, QPRT, LDHA, CYP7B1, ATIC,
DDAH1, LDHC, STRA6, KMO, AMT, NDUFS6, ALDH7A1, AOPEP, CYP2C19, DECR1, ACSF2, GCSH, GPT, ALDH9A1, SLC34A1, PRKAA2, DSEL, ELOVL5, CSPG5, NANP, CYB5R3, ADH7, ALDH1L2, AACS, SLC3A1,
PLA2G15, EGLN1, HSD17B8, PLA2G4A, OTC, LRAT, VCAN, AMACR, TARS3, UCP3, NOS2, ME2, HK3, DHFR2, CYP2C18, KYAT1, KARS1, GCLM, PSPH, SESN2, SDSL, PFKFB3, WARS1, CYP2E1, DAGLA,
RGN, GFPT2, ELOVL4, ETHE1, BRCA1, GLS, SMS, HAL, PSAT1, AGXT, PPP2R5D, CYP4F8, AMDHD2, PGAM2, PER2, AADAT, FA2H, CYP11A1, CSGALNACT1, ACSM3, UGT1A8, AS3MT, FABP6, MAPK14, SLC6A14,
ACSL3, SDHC, PPA1, MCEE, MPC1, AUH, C3, ABCB11, ALOX15, HADHA, VARS1, GATC, YARS1, CYP4F3, QDPR, AARS1, RNPEP, SDS, ALDH8A1, SUCLG2, SLC19A1, CYP2B6, AHCY, DLAT, L2HGDH,
DMGDH, ACAT1, ALDH1A2, MAT1A, PCBD1, AASS, PTGS1, SEPHS2, ALB, CSPG4, OGDH, BPHL, ADSS1, CLN3, FAAH, PPAT, CYP1B1, PPARD, GPAT4, POR, AFMID, PADI3, AGMAT, PRKAB1, EIF2B2,
CKM, CKMT2, CYP2C9, MRI1, UGT3A2, UPB1, CRTAP, CPT1A, PTGR1, ANGPTL3, NPC1, ACO1, ASPA, PPA2, PRODH, ODC1, LPL, STAT5A, BBOX1, NNT, FH, TYR, CRAT, TPH1, HKDC1,
LPIN2, SLCO1B1, HK2, GLUD2, DDC, UGT1A7, GATM, PRKAG3, SLC27A1, UGT2B4, UROS, CDO1, GPI, PCYOX1, SLC16A1, PLOD1, NARS2, DEGS1, SLC7A6, GLYAT, PLA2G4C, SLC16A3, ME1, SGPL1, ADHFE1,
DLST, SLC27A6, TNXB, ACADS, IDH3A, IARS1, DECR2, ACADM, TBXAS1, TST, ASRGL1, PFKP, CTPS2, EGLN2, PTGES3, ALOX12, CYP2F1, ADSS2, ELOVL7, PECR, PON1, D2HGDH, YARS2, PGAM4, ACAA1,
CBR1, IDH3B, ECH1, P4HA1, FABP3, TECR, SHMT1, CHST12, DSE, CNDP2, FADS1, SLC46A1, HNF4A, PPARGC1A, ACSBG2, CYP1A2, SCP2, PDHX, EIF2B4, GNMT, ALOX12B, PFKL, LTC4S, PLA2G4F, ACOT2,
ME3, AZIN2, MSMO1, CTH, ALOXE3, UGT2B10, FN3K, VARS2, GAD1, KYAT3, PDP2, GSTO1, MTHFD2L, ALDOC, GLUL, LIPC, AGMO, ABCD1, ART4, MCCC2, ALDH5A1, MTHFR, PTGES2, NPL, ACSM6,
LPIN1, HIBADH, PON3, ELOVL2, CRABP2, HSD17B12, HARS1, CYP4A11, HPD, PCCA, PADI1, PADI6, DHTKD1, FPGS, SLC35D1, GMPS, BCKDK, HADH, NIT2, UGT1A6, GNE, EARS2, PGM1, AKR1D1, SCPEP1,
LIAS, HSD3B7, AKR1C2, ABHD10, CKB, MDH1B, SHMT2, TNFRSF1A, LARS2, STAR, CYP2A7, ACOX3, ATP8B1, ACOT1, NDUFAB1, DDAH2, CYP17A1, ARG1, BCAN, PADI4, CYP2J2, UGT2B17, PC, FCER1A, CYP46A1,
BSG, DNMT3B, ACSM1, ACSM2B, TMLHE, ACOT8, BCKDHA, OXSM, ECI1, PLA2G1B, CYP2D6, EPHX2, PGK1, GLS2, DCN, NAGS, AIMP1, GPX1, AARS2, MMAA, PADI2, HACD2, XBP1, CYP7A1, ALDH4A1,
THNSL2, PRXL2B, TYRP1, ELOVL1, EIF2B1, CYP26A1, UGT2B28, ABCC3, UGT2B15, IDH3G, PEX7, PIPOX, APIP, DLD, SUOX, GATB, ACSL1, PDK2, ACSF3, RENBP, ERO1B, LIPT2, NR1H4, PCYOX1L, RDH10,
ACSM5, ACAD8, GRHPR, PFKFB4, GAPDHS, SDHD, DHFR, GLUD1, RARS1, NARS1, ACSL5, ECHS1, SYK, SRR, SCD5, SLC25A32, FADS3, CYP2A6, SLC25A21, ENOSF1, LIPF, MGLL, CPT2, HMGCL, PRKAB2,
ELOVL3, ACOXL, SRD5A2, SCD, ECHDC2, MDH1, MTHFD1L, SLC6A6, ALOX5AP, CYP2C8, MORC2, RARS2, PARK7, CYP2A13, LPIN3, SLC25A15, BAAT, DPYD, SLC27A3, SLC10A2, SLC27A2, MTHFD2, SLCO1B3, PLP1, FDXACB1,
EPRS1, IDH2, TDO2, PRDX4, PTGIS, AMDHD1, PHYH, PRKAG2, LDHB, PFKM, PDHB, KYNU, ASNS, IDH1, ERO1A, ALOX15B, IL1RN, LARS1, PYCR1, MIF, ELOVL6, MTHFD1, CYP8B1, OCLN, MARS1,
IDO2, CARS1, SARS2, PCK2, BDH2, CPT1C, UGT2B7, GARS1, HACD4, CS, SARS1, LTA4H, SUCLA2, UGT1A3, GGTLC2, SLC16A8, PLA2G5, BHMT2, HPDL, ASS1, UGT1A4, HAAO, FAXDC2, CYP4F22, MARS2,
DNMT3A, CARNS1, CHST14, ASNSD1, PCCB, HSD17B4, HACL1, HSD17B10, NR5A2, PEX13, MTRR, PDHA2, UGT1A10, NOXRED1, IARS2, MECP2, ABCC1, MTR, AKR1C1, BCAT1, ABAT, CYP39A1, GHR, BCKDHB, ENOPH1,
SC5D, SLC22A4, CMAS, FAH, DALRD3, QARS, GCK, GSS, FASN, ADIPOR2, CSAD, GGT1, PDK1, FTCD, P4HB, CACNA1A, OGDHL, CD74, QRSL1, ST3GAL1, DAGLB, HLCS, ABCD2, ENO3, ALDH18A1,
SQOR, ABHD5, GGT6, HPGDS, CARS2, PDZD11, PEX2, ARV1, CH25H, UGT1A5, HACD3, WARS2, HADHB, CYP27A1, SLC27A4, ACSS2, IGF1, PKM, HOGA1, GLDC, CPT1B, PRG3, ADPGK, ACAA2, GPAM,
GOT2, HDC, HARS2, AKR1C4, FARSB, HK1, PLA2G10, ACADVL, CYP26C1, PNPLA8, ALDOA, LEP, TAT, DDO, CROT, LYPLA2, AKR1C3, PGAM1, SLC27A5, MPC2, TPI1, EGLN3, CBR4, QKI, OAT,
UGT8, CRYL1, ADIPOQ, HAO1, EDN2, PDK3, CYP4V2, SCLY, CYP2U1, PLPBP, MECR, MAPKAPK2, ALDH6A1, PEPD, PRODH2, UGT1A9, PDP1, UGT3A1, MYO5A, ENO2, ACSS1, PHGDH, HIF1A, OLAH, CYP26B1

Gene set: carboxylic acid metabolic process
The chemical reactions and pathways involving carboxylic acids, any organic acid containing one or more carboxyl (COOH) groups or anions (COO-). (Gene Ontology, GO_0019752)
Link: http://amigo.geneontology.org/amigo/term/GO:0019752
